# SALL3 (spalt like transcription factor 3)

Organism: Homo sapiens
Source: ChEA3 tissue library, hematopoietic
Content: genes co-expressed with the factor in samples of this tissue

Co-expressed genes (300):
POU5F1 C2CD4C OTX2 SOX2 HOXC13 SOX14 KIF1A PEG10 SHISA3 GPC4 SMIM10L2A KCNS3 RPRM EEF1A2 GPRC5B DUSP9 CAMSAP3 COL2A1 GPC3 PALM3 NKX2-2 COL26A1 EMILIN3 ART5 IRS4
NKX6-1 SOX21 OR5M12P LINGO1 MMUT GBX1 SALL1 DSTNP5 TMEM59L RP11-746P2.3 SMTNL2 FAM131C DAZL CNN3P1 DEFB127 ADRB2 GABRA5 ELOCP29 SLC7A3 KCNJ4 TUBB2B ELOVL2 PTPRU RFXAP CNN2P12
GSTM3P1 CDX2 C1QL4 RPS17P14 COL4A6 RP11-573D15.1 RP11-644F5.17 SYPL2 CACNA2D2 GOLGA2P7 TENM3 NALF2 RP11-713C19.1 HOXD13 TRABD2B SH2D5 LGR4 RP11-178C3.8 CCKBR RPL31P9 FRS2 PRIMA1 EVX1 LIN28A ANO4
B3GALT2 PODXL EFNA2 VAX2 RP11-490H24.5 FBN2 NKX1-2 LRRN1 OR7E101P METTL25 NES SP5 CWF19L2 CD276 TEAD2 RPL37P15 SLCO2A1 RCOR2 MYL7 TRIM35 SOX17 KRT16P1 PRSS35 PDPN DIO3
KRT16P2 GPR37 SLC26A10P KISS1R MDK IGF2BP1 KB-1269D1.8 CLDN6 KRT16P3 SYNDIG1L PRTG LHX1 C1QL1 WNK2 LYPD6 OR5H5P CCNB2 ELK4 WLS NTS LIN28B VWA1 RP11-5P18.10 CRYBB3 KB-1582A10.1
DAB2IP ZIC3 LHX2 PTPRO FA2H FTH1P2 SMARCA1 HS6ST2 AL590762.7 CBS SFRP2 PPIAL4A SHISA6 DPYSL5 SP6 BAMBI ARHGAP40 RP11-391J13.1 HAND1 B4GALNT4 BMP4 RIMS4 PACSIN3 RPS24P16 RP11-373E16.1
MATN3 TMEM54 GNG13 KRT8 BRSK2 MYO10 FREM2 POMC COL11A1 GJA1 SORD2P ITLN2 AC004837.3 APLNR CCNO RP11-887P2.3 DUX4L51 LGI2 RPL4 PKM PRELID1P4 RBMY2HP RP3-344J20.1 RPS27P12 CTD-3051L14.14
OR4A12P AP000351.13 TSPY12P RP11-630H24.4 RP11-419L9.1 RP11-10F11.3 RP11-756P10.1 RP11-44K6.5 UCHL1 PPP2R2DP1 WASF5P OR8X1P KCNF1 RP13-75G22.1 SYT6 ASIC1 RP11-66C24.1 ANKRD20A10P SPACA4 TVP23BP2 TRIM51G OR2K2 BPIFA1 BMP2 ECEL1P3
CLDN34 PRSS41 PLAAT1 SETD7 OLFM2 RP11-635O16.1 RP11-685B14.3 HMGN2P25 C8B RP11-598G2.1 PAX2 C3orf36 ACTC1 PFN2 RARRES2P7 OR5B19P RAB15 DAG1 SPRY4 OR8B2 SLC25A18P1 PCDHB5 PITX2 FLRT3 VANGL2
NKX3-2 CTB-49A3.1 TBXT RP11-157K17.5 EDDM3A RP11-331H2.3 GLI3 FEZF1 SRP68 KCNA4 AC009947.5 SCARF2 TRAV22 UBE2SP1 AC000077.2 UGT1A4 HS3ST6 IRX1P1 CYSTM1 RP11-63N3.2 OR2T10 AC007325.2 FTH1P15 PPP4R4 SAPCD2
CTNNBIP1 RP11-472G23.3 CST1 FBXO2 CTB-47B8.5 CGNL1 TMEM138 KRT18 GAPDHP56 POU3F2 VPS37A EFNB1 CTD-2623N2.3 PBRM1 FBN3 RBM24 RP11-20B24.3 HAPLN1 LMOD3 OR4X2 VN1R11P B4GALNT3 NLGN4X NLGN2 MACO1
VIM2P PGRMC1 GUCY2GP ASPNAT PLK1 TMEM121B CST2 GATA6 CRIPTO OR2B3 CHCHD2P1 PBX2P1 MT4 ADGRA1 SYTL5 CALCR CTD-2350C19.5 FBXL7 AC138035.3 FOXD3 ISM1 HOXA13 CNTNAP2 MAGEB17 MTND2P14
